GeneRIF Biological Term Annotations
Organism: Homo sapiens
Source: Harmonizome
Statements describing functions of genes distilled from biomedical publications

eyelids: COL5A1, COL5A2
methane: NR4A2, RAD9A, XRCC1
totalis: DNAH11, HLA-A, HLA-B, ZIC3
prop: CA6, PLA2G1B, TAS2R38
vglut2: SLC17A6, SLC17A7, SLC32A1
rab39b: MYO5A, RAB14, RAB39B, RAB6A
  RAB39B, member RAS oncogene family. This gene encodes a member of the Rab family of proteins. Rab proteins are small GTPases that are involved in vesicular trafficking. Mutations in this gene are associated with X-linked mental retardation. [provided by RefSeq, Aug 2013] (NCBI Entrez Gene Database, 116442)
smg: MUC5AC, MUC5B
s15: BCL2L1, LRRK2, RPS15, TP53, TTK
sgk11: SCNN1D, SGK1
tpp: ACD, GAPDH, KCNJ18, TPP1, TPP2
sevoflurane: KCNK2, NGFR
  An ether compound having fluoromethyl and 1,1,1,3,3,3-hexafluoroisopropyl as the two alkyl groups. (Chemical Entities of Biological Interest Ontology, CHEBI_9130)
selenophosphate: SEPHS1, TP53
  A trivalent inorganic anion obtained by removal of all three protons from selenophosphoric acid. (Chemical Entities of Biological Interest Ontology, CHEBI_16144)
obliteration: BMPR2, FGFR2, VASH1
encephalomyopathies: OPA1, SUCLA2
diverticular: FGF2, RPRM, SDC1, SMTN, TACR1, TNF
stated: COMT, DRD2, DRD3, DRD4, SLC6A3, SLC6A4
lymphadenitis: IL1B, SEMA6A, SOCS1, SOCS3
c2orf71: PCARE, CEP250
scc1: NSMCE2, PHB2, RAD21, SMC3, WAPL
peroxin: PEX5, PEX7
exostoses: EXT1, EXT2, EXTL3
  An exostosis is a benign growth the projects outward from the bone surface. It is cappped by cartilage, and arises from a bone that develops from cartilage. (Human Phenotype Ontology, HP_0100777)
pilocarpine: CHRM1, CHRM3, CYP2A6, PON1
pppi: DCK, DGUOK
iiid: ACE, EIF2S1, GNS
p21p27p53: CDKN1A, CDKN1B, TP53
p0071: ERBIN, FLCN, KIF3B, PKP4, RAB11A, RHOA
hyperforin: CYP1A1, CYP3A4, PMAIP1, VEGFA
  A sesquarterpenoid that has formula C35H52O4. (Chemical Entities of Biological Interest Ontology, CHEBI_5834)
dyskinetic: ARX, HTR2A
glibenclamide: CDKN2A, CDKN2B, INS, KCNJ11, SLCO1B3
amr: ASGR1, ACKR5, JAK2, STAT3, THPO
